Weibel-Palade body
Sus scrofa, Gene Ontology annotations

A large, elongated, rod-shaped secretory granule characteristic of vascular endothelial cells that contain a number of structurally and functionally distinct proteins, of which the best characterized are von Willebrand factor (VWF) and P-selectin. Weibel-Palade bodies are formed from the trans-Golgi network in a process that depends on VWF, which is densely packed in a highly organized manner, and on coat proteins that remain associated with the granules. Upon cell stimulation, regulated exocytosis releases the contained proteins to the cell surface, where they act in the recruitment of platelets and leukocytes and in inflammatory and vasoactive responses.

Identifier: GO:0033093
Parent terms: is a clathrin-coated vesicle; is a secretory granule
Aspect: cellular component
Evidence codes: IEA electronic annotation; ISS sequence or structural similarity

Genes annotated directly (4):
- APOLD1 (apolipoprotein L domain containing 1): located in, IEA
- ECE1 (endothelin converting enzyme 1): located in, IEA
- UNC13D (unc-13 homolog D): located in, IEA
- VWF (von Willebrand factor): located in, IEA; ISS
